# autosomal recessive nonsyndromic deafness 8

Organism: Mus musculus
Source: Alliance of Genome Resources disease annotations
Evidence codes: IEA electronic annotation

An autosomal recessive nonsyndromic deafness that has material basis in mutation in the TMPRSS3 gene on chromosome 21q22.

Associated genes (1):
- Tmprss3 (transmembrane protease, serine 3): implicated via orthology, IEA based on TMPRSS3 (Hsa)

Identifier: DOID:0110527
Synonyms: autosomal recessive deafness 8; AUTOSOMAL RECESSIVE NONSYNDROMIC HEARING LOSS 8; Deafness, Autosomal Recessive 10; Deafness, Autosomal Recessive 8/10; DEAFNESS, CHILDHOOD-ONSET NEUROSENSORY, AUTOSOMAL RECESSIVE 8; DFNB10
Parent terms: is a autosomal recessive nonsyndromic deafness
